Organism: Caenorhabditis elegans
Source: WormEnrichr library GO Biological Process 2018
Set type: genes annotated to a Gene Ontology biological process

Genes (12):
- rml-1 (UTP--glucose-1-phosphate uridylyltransferase)
- gsy-1 (Glycogen)
- pygl-1 (Alpha-1,4 glucan phosphorylase)
- aagr-1 (P-type domain-containing protein)
- agl-1 (Glycogen debranching enzyme)
- D1005.2 (UTP--glucose-1-phosphate uridylyltransferase)
- ogt-1 (UDP-N-acetylglucosamine--peptide N-acetylglucosaminyltransferase;protein O-GlcNAc transferase)
- pgm-1 (phosphoglucomutase (alpha-D-glucose-1,6-bisphosphate-dependent))
- aagr-3 (Glucosidase II subunit alpha)
- T04A8.7 (1,4-alpha-glucan branching enzyme)
- oga-1 (protein O-GlcNAcase)
- aagr-2 (P-type domain-containing protein)

Gene list: glycogen metabolic process (GO:0005977)
